Organism: Homo sapiens
Source: miEAA, NPInter mature

microRNAs (27):
hsa-miR-5590-3p, hsa-miR-142-3p, hsa-miR-215-5p, hsa-miR-30e-3p, hsa-miR-367-3p, hsa-miR-129-5p, hsa-miR-30d-3p, hsa-miR-25-3p, hsa-miR-151a-3p, hsa-miR-433-3p, hsa-miR-520f-3p, hsa-miR-192-3p, hsa-miR-205-5p, hsa-miR-363-5p, hsa-miR-323a-3p, hsa-miR-152-3p, hsa-miR-96-5p, hsa-miR-302b-3p, hsa-miR-92a-1-5p, hsa-miR-30b-3p, hsa-miR-140-3p, hsa-miR-132-3p, hsa-miR-92b-3p, hsa-miR-182-3p, hsa-miR-136-3p,
hsa-miR-212-5p, hsa-miR-1271-3p

microRNA set: NONHSAG049895
